Organism: Schizosaccharomyces pombe
Source: PomBase single-locus phenotype annotations

Genes whose perturbation gives this phenotype (3):
- cdc2 (cyclin-dependent protein kinase Cdk1/Cdc2): cdc2-M26 (amino_acid_mutation, Not assayed or wild type, gel electrophoresis) PMID:10725227
- mot2 (CCR4-Not complex subunit Mot2): mot2delta (deletion, Co-immunoprecipitation experiment) PMID:28841135
- pdc2 (topoisomerase II-associated deadenylation-dependent mRNA-decapping factor): pdc2delta (deletion, cell growth assay) PMID:28031482

Phenotype: normal cytoplasmic translation
A metabolism phenotype observed in the vegetative growth phase of the life cycle in which translation in the cytoplasm is normal (i.e. indistinguishable from wild type). Translation is the synthesis of a protein using the sequence of a mature mRNA molecule to specify the sequence of amino acids in a polypeptide chain.
Identifier: FYPO:0005993
Synonyms: normal cytoplasmic protein biosynthesis; normal cytoplasmic protein synthesis; normal cytoplasmic translation during vegetative growth
Parent terms: is a translation phenotype; is a normal cellular process during vegetative growth
